microRNA set: triglyceride catabolic process (GO:0019433)
Species: Homo sapiens
Database: miEAA, GO Annotations indirect mature

microRNAs (285):
hsa-let-7b-5p, hsa-miR-1-3p, hsa-miR-101-3p, hsa-miR-106a-5p, hsa-miR-106b-5p, hsa-miR-10a-5p, hsa-miR-10b-5p, hsa-miR-1178-3p, hsa-miR-1197, hsa-miR-1200, hsa-miR-1228-3p, hsa-miR-124-3p, hsa-miR-1247-3p, hsa-miR-1248, hsa-miR-1249-5p, hsa-miR-1255a, hsa-miR-1255b-5p, hsa-miR-1273h-3p, hsa-miR-1289, hsa-miR-129-5p, hsa-miR-1297, hsa-miR-1303, hsa-miR-1304-5p, hsa-miR-130b-5p, hsa-miR-1343-3p,
hsa-miR-138-5p, hsa-miR-142-3p, hsa-miR-144-3p, hsa-miR-146b-3p, hsa-miR-1470, hsa-miR-148b-3p, hsa-miR-149-3p, hsa-miR-150-5p, hsa-miR-155-5p, hsa-miR-16-1-3p, hsa-miR-17-5p, hsa-miR-1827, hsa-miR-186-3p, hsa-miR-18a-3p, hsa-miR-1910-3p, hsa-miR-1913, hsa-miR-1915-3p, hsa-miR-197-3p, hsa-miR-1976, hsa-miR-200a-5p, hsa-miR-200b-5p, hsa-miR-204-5p, hsa-miR-20a-5p, hsa-miR-20b-5p, hsa-miR-211-5p,
hsa-miR-2113, hsa-miR-212-5p, hsa-miR-214-5p, hsa-miR-216a-5p, hsa-miR-219a-5p, hsa-miR-219b-3p, hsa-miR-224-3p, hsa-miR-2277-5p, hsa-miR-2355-3p, hsa-miR-23a-5p, hsa-miR-23b-5p, hsa-miR-26a-5p, hsa-miR-26b-5p, hsa-miR-29a-3p, hsa-miR-302a-5p, hsa-miR-302f, hsa-miR-30a-3p, hsa-miR-30d-3p, hsa-miR-30e-3p, hsa-miR-3121-3p, hsa-miR-3123, hsa-miR-3130-3p, hsa-miR-3162-3p, hsa-miR-3165, hsa-miR-3173-5p,
hsa-miR-3176, hsa-miR-3190-5p, hsa-miR-3198, hsa-miR-324-3p, hsa-miR-335-5p, hsa-miR-339-5p, hsa-miR-34a-3p, hsa-miR-3609, hsa-miR-3612, hsa-miR-3613-3p, hsa-miR-3620-3p, hsa-miR-3664-3p, hsa-miR-3672, hsa-miR-3678-3p, hsa-miR-3714, hsa-miR-3909, hsa-miR-3910, hsa-miR-3919, hsa-miR-3922-3p, hsa-miR-3926, hsa-miR-3929, hsa-miR-411-5p, hsa-miR-4252, hsa-miR-4255, hsa-miR-4267,
hsa-miR-4271, hsa-miR-4279, hsa-miR-4287, hsa-miR-4292, hsa-miR-4294, hsa-miR-4308, hsa-miR-4309, hsa-miR-4324, hsa-miR-4421, hsa-miR-4432, hsa-miR-4433a-3p, hsa-miR-4434, hsa-miR-4438, hsa-miR-4455, hsa-miR-4465, hsa-miR-4469, hsa-miR-4478, hsa-miR-4479, hsa-miR-4486, hsa-miR-4516, hsa-miR-451b, hsa-miR-4524a-3p, hsa-miR-4524b-3p, hsa-miR-4531, hsa-miR-4635,
hsa-miR-4649-3p, hsa-miR-4649-5p, hsa-miR-4667-3p, hsa-miR-4682, hsa-miR-4684-5p, hsa-miR-4685-3p, hsa-miR-4687-5p, hsa-miR-4694-3p, hsa-miR-4695-5p, hsa-miR-4696, hsa-miR-4699-5p, hsa-miR-4701-5p, hsa-miR-4704-3p, hsa-miR-4709-3p, hsa-miR-4722-3p, hsa-miR-4722-5p, hsa-miR-4727-5p, hsa-miR-4728-5p, hsa-miR-4731-5p, hsa-miR-4735-5p, hsa-miR-4755-5p, hsa-miR-4757-5p, hsa-miR-4763-5p, hsa-miR-4768-3p, hsa-miR-4769-3p,
hsa-miR-4775, hsa-miR-4778-5p, hsa-miR-4780, hsa-miR-4782-3p, hsa-miR-4786-5p, hsa-miR-4790-3p, hsa-miR-4793-3p, hsa-miR-4794, hsa-miR-4796-3p, hsa-miR-485-5p, hsa-miR-496, hsa-miR-5000-5p, hsa-miR-5001-3p, hsa-miR-5006-3p, hsa-miR-5010-3p, hsa-miR-506-3p, hsa-miR-508-5p, hsa-miR-5088-3p, hsa-miR-510-5p, hsa-miR-512-5p, hsa-miR-513a-5p, hsa-miR-5189-3p, hsa-miR-519d-3p, hsa-miR-520g-3p, hsa-miR-520h,
hsa-miR-522-3p, hsa-miR-526b-3p, hsa-miR-544a, hsa-miR-544b, hsa-miR-548ah-5p, hsa-miR-548av-5p, hsa-miR-548c-3p, hsa-miR-548k, hsa-miR-548l, hsa-miR-548s, hsa-miR-552-3p, hsa-miR-5582-5p, hsa-miR-5583-3p, hsa-miR-5589-3p, hsa-miR-5589-5p, hsa-miR-5690, hsa-miR-5692a, hsa-miR-5699-3p, hsa-miR-5703, hsa-miR-5739, hsa-miR-590-3p, hsa-miR-593-3p, hsa-miR-6134, hsa-miR-623, hsa-miR-630,
hsa-miR-650, hsa-miR-6504-3p, hsa-miR-6511a-5p, hsa-miR-6512-3p, hsa-miR-6513-3p, hsa-miR-6514-3p, hsa-miR-6516-5p, hsa-miR-652-3p, hsa-miR-656-5p, hsa-miR-661, hsa-miR-664a-5p, hsa-miR-665, hsa-miR-6720-5p, hsa-miR-6727-3p, hsa-miR-6729-3p, hsa-miR-6729-5p, hsa-miR-6732-3p, hsa-miR-6734-3p, hsa-miR-6738-3p, hsa-miR-6742-3p, hsa-miR-6744-3p, hsa-miR-6744-5p, hsa-miR-6747-3p, hsa-miR-6749-3p, hsa-miR-676-3p,
hsa-miR-6764-5p, hsa-miR-6765-3p, hsa-miR-6766-3p, hsa-miR-6778-3p, hsa-miR-6780b-3p, hsa-miR-6783-3p, hsa-miR-6784-3p, hsa-miR-6785-5p, hsa-miR-6791-5p, hsa-miR-6797-5p, hsa-miR-6799-3p, hsa-miR-6807-5p, hsa-miR-6808-5p, hsa-miR-6811-3p, hsa-miR-6813-3p, hsa-miR-6817-5p, hsa-miR-6818-3p, hsa-miR-6823-5p, hsa-miR-6825-5p, hsa-miR-6832-5p, hsa-miR-6849-3p, hsa-miR-6852-3p, hsa-miR-6852-5p, hsa-miR-6862-3p, hsa-miR-6864-3p,
hsa-miR-6865-3p, hsa-miR-6878-3p, hsa-miR-6880-5p, hsa-miR-6883-5p, hsa-miR-6884-5p, hsa-miR-6893-5p, hsa-miR-6895-3p, hsa-miR-7112-5p, hsa-miR-7113-3p, hsa-miR-7113-5p, hsa-miR-7151-3p, hsa-miR-7154-5p, hsa-miR-7160-5p, hsa-miR-744-5p, hsa-miR-764, hsa-miR-766-3p, hsa-miR-767-5p, hsa-miR-769-5p, hsa-miR-7703, hsa-miR-7854-3p, hsa-miR-7976, hsa-miR-7977, hsa-miR-8054, hsa-miR-8055, hsa-miR-8060,
hsa-miR-8062, hsa-miR-8071, hsa-miR-8074, hsa-miR-8080, hsa-miR-874-5p, hsa-miR-891a-3p, hsa-miR-93-5p, hsa-miR-939-3p, hsa-miR-940, hsa-miR-9500
